# PMC10251551-12885 2023 11010 MOESM4 ESM.pdf-31-ENSG00000118515 SGK1

Organism: Homo sapiens
Source: Enrichr library Rummagene kinases
Set type: gene sets mined from supplementary tables of open-access papers
Resource: https://rummagene.com/

Genes (42):
AHNAK, CCND2, CCZ1, CCZ1B, DUSP1, FOSB, HERPUD2, HOXB3, HOXB5, HOXB8, IFIT2, IFIT3, IRF1, KLHL7, KTN1, LIF, MACF1, MAP2K2, MED13L, MSANTD2, NMI, OPTN, PAX8, PLAU, PODXL,
POLM, PSD4, RAB17, RASSF8, RNF170, SDC4, SGPP1, SLC17A5, SLC25A16, SNX19, SNX21, SOX9, SSPN, TGFBI, VAMP8, VGF, WDR11

Study: PMC10251551
